intracellular distribution of mitochondria
Canis lupus familiaris, Gene Ontology annotations

Any process that establishes the spatial arrangement of mitochondria within the cell.

Identifier: GO:0048312
Synonyms: mitochondria positioning within cell; mitochondrion positioning within cell
Parent terms: is a mitochondrion distribution
Aspect: biological process
Evidence codes: IBA biological aspect of ancestor; IEA electronic annotation

Genes annotated directly (2):
- DNM1L (dynamin 1 like): involved in, IBA; IEA
- LOC119868890 (dynamin-1-like protein): involved in, IBA; IEA

Genes annotated directly: involved in, IEA (4):
ARMC1, CLUH, LRRK2, OPA1
